# ZNF625 (zinc finger protein 625)

Organism: Homo sapiens
Source: ChEA3 tissue library, circulatory
Content: genes co-expressed with the factor in samples of this tissue

Co-expressed genes (300):
ZNF484, RP11-635N19.2, KLHL11, ZNF221, FBXO38, AL109923.1, ZNF627, EIF4B, ZNF616, RP11-611O2.3, ZNF805, ZNF184, CCNG1, GDI2, KDM5A, AGGF1, EIF2S3, TP53BP1, ZNF845, DDX50, SBNO1, NRSN1, FTH1P24, SKIC3, ATP1B1P1,
AC092835.2, TTC21B, NBAS, DPRXP1, TMX2P1, PIBF1, SLC2A3P4, BCAT1, RPEP1, PARG, MTND1P9, SEC23A, ELP2, RP11-113D6.10, PAFAH1B2, ADAMTS6, DHX40, GALK2, POFUT4, ASCC3, SLC25A14P1, HBS1L, HECTD1, CTD-2339M3.1, RARS1,
ASAH2B, MED23, SNX14, TNPO1P1, APLF, ZDBF2, CDK13, AASDH, RP11-673D15.8, LARS1, SLC39A10, ZZZ3, NXPE1, GNAI3, MIB1, ZMYM1, KRT18P31, RP11-72B4.2, TGS1, SMG1P6, STMN4, ECPAS, IFT70A, HBP1, ACTR8,
CDKL4, ZNF286A, ZNF658, AQR, NFU1P2, RP5-1065J22.4, KDM5B, ZFYVE9, ZBED6, CAND1, RP11-479I16.2, USO1, ZSCAN20, MNAT1, RGS9, RANBP6, NUP54, WARS2, RP11-359B20.1, MSANTD4, MSH3, RP11-1070B7.3, RP11-56B16.1, BAG5, GTF3C3,
TRAPPC8, RAF1P1, FSBP, CLNS1A, CHD8, CYP20A1, PLEKHG7, AC083875.2, RPS3P2, HLTF, SMG1P5, WDR89, RP11-39E3.5, REST, TRIM17, RP11-445J14.1, RP11-956A19.1, ZNF112, MYL6BP1, RELL1, CRNKL1, GNL3L, MRPS22, RP11-451H23.1, MAN1A2,
RP11-179D22.1, TBC1D23, TAS2R31, RALGAPA1P1, AC096949.1, ZNF816, VPS41, ZNF45, EIF2A, PLEKHG6, INTS8, OR2D3, SLFN12, RP4-620E11.4, CIMAP1A, COPB1, ETAA1, UBA6, TRAPPC11, COP1, RPEP4, RP11-317B17.4, AC093616.4, MCPH1, ZNF879,
CSNK1A1, ULK4, ARMCX5, RP11-174F8.1, ATP6V1A, IFT70B, PLCG2, CDC42EP3P1, RUFY1, LDHAL6B, ZFP62, GPR151, ERCC6L2, BBS7, NUP133, EXOC4, NUP210L, RP11-15E18.5, ANKRD28, BBS12, FAM114A1, SMARCE1P1, TAS2R42, TAS2R46, SMARCAD1,
RP11-674I16.1, COX15, SRGAP2C, NUTF2P5, WDR11, TRIP11, TMCO5A, RPS2P44, RP11-430C7.2, ZNF518B, YPEL4, CPSF3, GOLGA3, EXOC1, RP11-57K17.1, ZSCAN12, IMPG2, PGAM1P6, PRPF18, KRT8P29, RP11-631M21.7, PMS2P3, TOPORS, SLC16A1, MCCD1,
ZBTB1, CDCA4P4, USP9X, ZNF613, RP11-170N16.2, EPRS1, FBXO22, ZNF792, SUPT4H1P1, TAS2R50, CHD6, ZNF322, DPYSL2, ZNF140, OR7E2P, LTN1, ALDH8A1, RP11-767L7.2, WDR48, RNF169, ZNF354C, ZNF737, RP11-598P20.3, RP11-460B17.1, KRABD2,
FBXO21, MTIF2, RPL13P4, HACD3, AC108059.4, TSNAX-DISC1, RBM15, RP11-449H3.3, WRN, SRP72P2, ZRANB1, EIF4A2, MTND4P15, MDM2, ZBTB32, ACKR5, COPB2, ATG5, ZXDA, FAM204A, ZNF460, OR7E13P, CEP120, RPRD1A, ACOX1,
ABCB7, AC026348.1, PRKD3, TPP2, FAM149B1, CDYL, ZNF436, CMTR2, CSDE1, CCNT1, NDUFA9P1, EPHA4, RAB3GAP2, RP11-407P18.1, AC012314.19, VIRMA, IMPACT, APELA, CPD, TOGARAM1, OR1L4, SOCS6, AF131215.1, RANBP2, ZNF277,
UBR2, SACS, RP6-191P20.3, HELQ, WDR38, ITPR2, SWT1, ITM2BP1, HEATR5B, SNX25, AP004290.1, RP11-453E17.4, CBX3P3, RP11-98J23.2, RP11-47F1.1, INVS, MRPL53P1, ZFP1, HDAC8, FTH1P25, ATP11C, POFUT3, RP11-525G12.1, ZMYM4, C10orf53
